Organism: Homo sapiens
Source: miEAA, GO Annotations indirect mature

microRNAs (1):
hsa-miR-335-5p

microRNA set: flippase activity (GO:0140327)
